MAGEE1
Homo sapiens, miEAA, NPInter mature

microRNAs (47):
hsa-miR-1228-3p, hsa-miR-1267, hsa-miR-525-3p, hsa-miR-3180-3p, hsa-miR-323a-3p, hsa-miR-548f-3p, hsa-miR-361-3p, hsa-miR-421, hsa-miR-140-3p, hsa-miR-132-3p, hsa-miR-2278, hsa-miR-130a-3p, hsa-miR-653-5p, hsa-miR-196b-3p, hsa-miR-656-3p, hsa-miR-520d-3p, hsa-miR-329-3p, hsa-miR-195-3p, hsa-miR-23a-3p, hsa-miR-16-2-3p, hsa-miR-553, hsa-miR-3120-3p, hsa-miR-3143, hsa-miR-524-3p, hsa-miR-1324,
hsa-miR-570-3p, hsa-miR-23b-3p, hsa-miR-3166, hsa-miR-589-3p, hsa-miR-4261, hsa-miR-1912-3p, hsa-miR-2115-3p, hsa-miR-198, hsa-miR-3121-3p, hsa-miR-3123, hsa-miR-582-3p, hsa-miR-362-3p, hsa-miR-520a-3p, hsa-miR-338-3p, hsa-miR-34b-3p, hsa-miR-146b-3p, hsa-miR-494-3p, hsa-miR-34a-3p, hsa-miR-219a-1-3p, hsa-miR-383-5p, hsa-miR-146a-3p, hsa-miR-212-3p
